hypochromic anemia
Homo sapiens, Harmonizome dataset DISEASES Text-mining Gene-Disease Association Evidence Scores

Set type: disease
Association: gene-disease associations from automated text-mining of biomedical literature
Measurement: association by text-mining

Genes (66):
TF, HBA1, SLC25A28, HBA2, FTL, FTH1, SLC11A2, HEPH, NCKAP1L, NDFIP2, TFRC, CP, HBB, FECH, NDFIP1, ARHGEF3, ALAD, SLC34A1, TMOD1, SLC25A37, HAMP, DMTN, STEAP3, ATRX, TMPRSS6,
UROS, HBD, ALAS1, ELOVL2, ALAS2, SLC11A1, CSNK2B, HBG2, KRT84, NPRL3, HBE1, GATA1, ALB, ALPG, ALPP, ALPL, PPAN, ACO1, EVL, SCN2A, GOT1, TGFA, MNX1, GOT2, USF2,
GBE1, NAA50, G6PD, FLNA, SIRPA, STAT5A, GGT2P, GGT1, HJV, CA8, CD79A, EPB41, TFR2, GATA2, IVD, THPO
